# Leber congenital amaurosis 6

Organism: Caenorhabditis elegans
Source: Alliance of Genome Resources disease annotations
Evidence codes: IEA electronic annotation

A Leber congenital amaurosis that is characterized by early photophobia, hypermetropia less than +7 diopters, and visual acuity in the range of 20/400 to count fingers and has material basis in mutation in the RPGRIP1 gene on chromosome 14q11.

Associated genes (1):
- mks-5 (Protein fantom): implicated via orthology, IEA based on RPGRIP1 (Hsa), Rpgrip1 (Mmu)

Identifier: DOID:0110329
Synonyms: LCA6
Parent terms: is a autosomal recessive disease; is a Leber congenital amaurosis
